Gene list: positive regulation of proteasomal protein catabolic process (GO:1901800)
Species: Caenorhabditis elegans
Database: WormEnrichr library GO Biological Process 2018
Set type: genes annotated to a Gene Ontology biological process

Genes (19):
F56D2.2, ari-1.4, tag-314, ari-2, nipi-3, cdk-1, ari-1.2, kin-19, ari-1.1, mbk-2, cni-1, zyg-11, C17H11.6, F56D2.5, Y59C2A.2, pdr-1, gsk-3, ari-1.3, Y49F6B.9
